Gene list: regulation of g2/m transition of mitotic cell cycle
Species: Homo sapiens
Database: Harmonizome dataset GO Biological Process Annotations 2015
Description: Any process that modulates the rate or extent of progression from G2 phase to M phase of the mitotic cell cycle. (Gene Ontology, GO_0010389)
Link: http://amigo.geneontology.org/amigo/term/GO:0010389
Set type: biological process

Genes (35):
APP ATM BRD4 CAMK2D CCNA1 CCNA2 CCNB3 CCND1 CDC7 CDK4 CENPF CHEK1 CLSPN CTC1 DBF4B FHL1 HACD1 HUS1 HUS1B KCNH5 KIF14 NAE1 PBX1 PHOX2B PKIA
RAB11A RAD51B RAD51C RCC2 RNASEH2B SIN3A TICRR USP47 VPS4B WNT10B
